Organism: Xenopus laevis
Source: Gene Ontology annotations
Aspect: biological process
Evidence codes: IEA electronic annotation; ISS sequence or structural similarity

Genes annotated directly (1):
- skp2.L (S-phase kinase-associated protein 2, E3 ubiquitin protein ligase L homeolog): acts upstream of or within, IEA

Genes annotated directly: acts upstream of or within, ISS (8):
parp1.L, hdgfl2.L, prmt1.L, rnf126.S, prmt1.S, rnf8.L, rnf126.L, rnf8.S

GO term: positive regulation of double-strand break repair via homologous recombination
Any process that activates or increases the frequency, rate or extent of double-strand break repair via homologous recombination.
Identifier: GO:1905168
Synonyms: positive regulation of HDR; positive regulation of homologous recombinational repair; positive regulation of homology-directed repair; positive regulation of HRR; positive regulation of Rad51-dependent recombinational repair; positive regulation of Rhp51-dependent recombinational repair
Parent terms: is a regulation of double-strand break repair via homologous recombination; is a positive regulation of DNA recombination; is a positive regulation of double-strand break repair
Regulates: positively regulates double-strand break repair via homologous recombination
